Regulator: MYBL2 (MYB proto-oncogene like 2)
Species: Homo sapiens
Database: RegNetwork

Targets (25):
CCNA1 CCNA2 CCND1 CCNE1 CDC34 CDK2 CDK9 COL1A1 CREBBP EP300 LIN9 MYBL2 MYC NCOR1 NCOR2 NUCLEOLIN PARP1 PSG1 RBL1 SKP2 SND1 SP1 TTF2 UBB ZNF622
